Organism: Homo sapiens
Source: ChEA3 tissue library, upper GI
Content: genes co-expressed with the factor in samples of this tissue

Co-expressed genes (300):
NPBWR1, RP5-878I13.2, DUX4L27, RP1-273G13.2, HMGA1P8, RP11-599J14.2, RP11-288G3.4, ENO1, CDK2AP2P2, TUBB4BP7, RP11-621H8.2, AP000349.1, AP000349.2, ACTBP8, RP11-622C24.1, KRT74, INHBC, KCNH4, RAP1AP, GAPDH, HOXC13, KRT84, KRT9, RP11-137J7.3, WNT3A,
HMGN2P8, UBE2CP2, EN1, MCM7, GNG13, LRRC37A13P, WDR82P1, AC005077.7, RPSAP76, KRT82, CCDC166, ALDOA, RP11-84C10.1, CHCHD2P2, GEMIN8P4, KRT17P1, GAPDHP22, VN1R20P, RP11-108O10.8, HNRNPA1P1, KLK14, PKM, HMGN2P32, PRR23D2, TAS2R2,
RP11-423F24.3, KRT17, RP11-458F8.1, AC024937.6, MYBL2, PRR23D1, BNIP3P11, ALPP, OVOL3, DEFB126, PHKG1P2, MTX1LP, HMX1, AC018641.7, INHA, RP11-989E6.13, HOXD13, PCNA, NDUFAF4P2, UCN2, PRR25, GJA3, RP11-659G9.1, TUBB8P1, AC010878.3,
RP11-409C19.2, ERP29P1, AC005336.4, PCNAP3, AC011290.5, ARHGAP42P2, MATN3, C1QL4, BUB3P1, GPR45, CH17-262O2.1, PDIA3, AKAP8P1, RP11-564C24.1, TIGD3, RP11-390G14.1, OR7C2, RPN2, HNRNPA1P59, COL17A1, HNRNPA1P8, TGM6, HNRNPA1P28, RP5-961K14.1, HNRNPA1P18,
BCAM, RP11-146E13.5, TUBB2BP1, RP11-666O2.5, RARRES2P2, XRCC6, NAP1L4P2, KRT17P2, ZNF402P, CTD-2313D3.1, NEK2P4, BNC1, EGFR, AC008265.2, RP4-559A3.7, RP11-614F17.1, MED28P1, POTEF, HK2P1, POTEKP, CYCSP10, KLK6, RP4-738P11.4, SSTR5, UBQLN4P1,
KHSRPP1, SLC3A2, ULBP3, XRCC6P2, LDHA, E2F6P1, FASN, VAX2, KRT8P5, WNT7B, ST13P13, SLC7A8, ALX4, KRT18P19, RP11-434C1.4, G6PD, LMNB1, PES1P1, ACTG1P24, PADI3, TLX1, GNAS, AC002985.3, KRT5, HOXD12,
HOXC10, YWHAG, MROH6, CDH3, OR2J3, CSE1L, POLD2P1, RPL9P29, TXNRD3, CD109, IMPDH1P6, SRP9P1, LAMA5, TSSK5P, FOXM1, MLLT10P1, H2AZP5, SLC25A5P5, BECN2, AC000078.5, GPC1, PGAM1, YWHAZP2, HNRNPA3P12, FAM53A,
VSX2, RP11-259P15.3, RP11-100G15.7, ABHD17AP4, ACTL8, PPIAP9, MTSS2, AC090945.1, RP11-1006G14.3, IQCJ-SCHIP1, EIF4H, SLC9A3P2, RP11-5P18.10, AJUBA, RP11-468E2.6, RP11-34P13.16, LAMB3, FIBCD1, RP11-571M6.15, KRT33B, SLC1A3, ITGA6, GTF2IP5, TRBV20OR9-2, IRX4,
OR9K1P, HOXC9, TPD52L2, FSCN1, XRCC6P3, RP11-262H14.5, SCD, AMTN, HDGF, SEC11B, GAPDHP21, GANAB, KLK9, HOXD11, NCAPD2, AC078899.1, IL38, RP11-500M8.7, RANP1, ACTG1P11, ACTG1P2, PXN, MAPRE1, APH1A, RP11-121C6.4,
PRPF19, ITGB4, PKDREJ, CGB5, AL021546.6, ANLN, PPAN-P2RY11, SERPINB5, AC005682.6, HMGN1P37, HMGN2P11, KRT8P25, EIF5A, BANF1P2, PAX7, SF3B3, HNRNPA1P74, UNGP3, AP003385.2, GAPDHP58, BTBD16, PRPS1P2, CHCHD2P8, RP11-385M4.3, CCT6A,
AC096582.9, DUSP9, RP1-4G17.5, NOP2, TPX2, EIF3B, TWF1P1, VCX3B, NUTM2F, COL7A1, NECAB2, PSPHP1, ANXA8, TUBB4B, YBX1P2, MTHFD2P6, CLPSL2, SNRPB, RPSAP42, GOLGA8K, RP11-447H19.1, RP11-530N7.2, CAPN1, HNRNPA1P44, YBX1,
RP11-565P22.6, CTSZ, KCNJ5-AS1, RP11-973N13.2, RANGAP1, ALG1L6P, GOT2, HNRNPA1P26, HNRNPDP1, FAM163B, CTD-2022H16.3, CHCHD2, RP11-343C2.11, TKT, FERMT1, UBE2MP1, HNRNPLP1, RP11-274B21.4, AHCY, TSSK6, SNRPFP1, MT-CO1, ARF3, CCT5, RP11-434D2.11

Transcription factor: ARID3C (AT-rich interaction domain 3C)
